Disease: arthrogryposis multiplex congenita-3
Species: Xenopus laevis
Database: Alliance of Genome Resources disease annotations
Description: An arthrogryposis multiplex congenita that is characterized by decreased fetal movements, hypotonia, variable skeletal defects, including clubfoot and scoliosis, and delayed motor milestones with difficulty walking and that has material basis in homozygous or compound heterozygous mutation in the SYNE1 gene on chromosome 6q25.
Identifier: DOID:0080979
Synonyms: AMC3; AMCM; arthrogryposis multiplex congenita 3, myogenic type; arthrogryposis multiplex congenita, myogenic type
Parent terms: is a arthrogryposis multiplex congenita
Evidence codes: IEA electronic annotation

Associated genes (2):
- syne1.S (spectrin repeat containing, nuclear envelope 1 S homeolog): implicated via orthology, IEA based on SYNE1 (Hsa)
- syne1.L (spectrin repeat containing, nuclear envelope 1 L homeolog): implicated via orthology, IEA based on SYNE1 (Hsa)
